platelet-derived growth factor receptor activity
Gallus gallus, Gene Ontology annotations

Combining with platelet-derived growth factor receptor ligand and transmitting the signal across the plasma membrane to initiate a change in cell activity.

Identifier: GO:0005017
Synonyms: PDGF receptor activity; PDGF-activated receptor activity; PDGFR activity; platelet-derived growth factor-activated receptor activity
Parent terms: is a transmembrane receptor protein tyrosine kinase activity
Child terms with annotated genes: platelet-derived growth factor alpha-receptor activity (1); platelet-derived growth factor beta-receptor activity (1)
Aspect: molecular function
Evidence codes: IEA electronic annotation

Genes annotated directly (1):
- PDGFRB (platelet derived growth factor receptor beta): enables, IEA

Further genes annotated to more specific terms (1):
PDGFRA
